Organism: Homo sapiens
Source: Harmonizome dataset GeneSigDB Published Gene Signatures
Set type: PubMedID
Association: gene-PubMedID associations by PubMedID of publication reporting gene signature
Measurement: association by data aggregation

Genes (30):
HSPA6 HAPLN1 VEGFC ELN CHI3L1 AKR1C2 ACACB SHISAL1 BRINP1 MAFF GPNMB AKR1C3 HAS2 NDNF MFAP5 AKAP9 IRX5 GPX7 CRBN PTN FZD2 CELF2 HSPA1A PEX13 KPNA2
DENND5B ATF3 SLIT3 CCL2 DPP4

Set: 18310505-TableS6
Study: PMID:18310505
Link: http://genesigdb.org/genesigdb/signaturedetail.jsp?signatureId=18310505-TableS6
